Organism: Xenopus tropicalis
Source: Gene Ontology annotations
Aspect: biological process
Evidence codes: IBA biological aspect of ancestor; IEA electronic annotation; ISS sequence or structural similarity

Genes annotated directly (8):
- alkbh5 (alkB homolog 5, RNA demethylase): acts upstream of or within, ISS
- mettl14 (methyltransferase 14, N6-adenosine-methyltransferase non-catalytic subunit): acts upstream of or within, ISS
- rbm24 (RNA binding motif protein 24): acts upstream of or within, ISS
- tut4 (terminal uridylyl transferase 4): acts upstream of or within, IEA
- tut7 (terminal uridylyl transferase 7): acts upstream of or within, IEA
- ythdf1 (YTH N6-methyladenosine RNA binding protein F1): acts upstream of or within, IEA | involved in, IBA
- ythdf2 (YTH N6-methyladenosine RNA binding protein F2): acts upstream of or within, IEA | involved in, IBA
- ythdf3 (YTH N6-methyladenosine RNA binding protein F3): acts upstream of or within, IEA | involved in, IBA

Further genes annotated to more specific terms (34):
zc3h12a, cnot1, pan2, samd4b, zfp36l2l.2, dcps, zfp36l2, cnot2, ago2, patl2, zfp36l2l, cnot7, pan3, zfp36l1, zc3h12b, dcp1b, tut1, khnyn, cnot3, cnot6l, XB5726464, zfp36, parn, cnot8, dis3l2,
lsm1, zc3h12c, dcp2, dcp1a, rc3h1, pabpn1l, plekhn1, patl1, cpeb3

GO term: mRNA destabilization
Any process that decreases the stability of an mRNA molecule, making it more vulnerable to degradative processes. Messenger RNA is the intermediate molecule between DNA and protein. It includes UTR and coding sequences. It does not contain introns.
Identifier: GO:0061157
Parent terms: is a negative regulation of gene expression; is a regulation of mRNA stability; is a RNA destabilization; is a positive regulation of mRNA catabolic process
Child terms with annotated genes: nuclear-transcribed mRNA catabolic process, deadenylation-dependent decay (24); miRNA-mediated gene silencing by mRNA destabilization (2); 3'-UTR-mediated mRNA destabilization (13); polyuridylation-dependent mRNA catabolic process (4)
